Organism: Rattus norvegicus
Source: Rat Genome Database Pathway Ontology annotations
Evidence codes: ISO sequence orthology

Genes annotated directly: ISO from SMPDB (60):
Abcc8, Abcc9, Adra1a, Adrb1, Agtr1a, Atp1a1, Atp1a2, Atp1a3, Atp1a4, Atp1b1, Atp1b2, Atp1b3, Atp1b4, Atp2a2, Cacna1c, Cacna1g, Cacna1h, Cacna2d2, Cacnb1, Calm1, Chrm2, Dlg1, Fxyd2, Hcn4, Itpr1,
Kcna5, Kcnd3, Kcne1, Kcne2, Kcnh2, Kcnip2, Kcnj11, Kcnj2, Kcnj3, Kcnj4, Kcnj5, Kcnj8, Kcnk1, Kcnq1, Mylk, Plcb1, Pln, Prkaca, Prkar1a, Ryr2, Scn5a, Slc8a1, Snta1, Sntb1, Sntb2,
Tnnc1, Tnnc2, Tnni1, Tnni2, Tnni3, Tnnt1, Tnnt2, Tnnt3, Tpm1, Tpm2

Pathway: carvedilol pharmacodynamics pathway
The pathway of carvedilol-target interaction and of the biochemical or physiological responses to drug. The drug is non-selective blocker of adrenergic receptor beta belonging to the third generation of blockers. Genetic variations can cause differences in the response of the organism to the drug.
Identifier: PW:0002587
Parent terms: is a carvedilol drug pathway
